Organism: Canis lupus familiaris
Source: Gene Ontology annotations
Aspect: cellular component
Evidence codes: IEA electronic annotation

Genes annotated directly (1):
- GAA (alpha glucosidase): is active in, IEA

GO term: autolysosome lumen
The volume that is enclosed within the autolysosome single-membrane.
Identifier: GO:0120282
Parent terms: is a vacuolar lumen; part of autolysosome
